# regulation of ketone biosynthetic process

Organism: Homo sapiens
Source: miEAA, miRPathDB GO Biological process mature

microRNAs (2):
- hsa-miR-4799-5p
- hsa-miR-125b-5p
